# Ascl2

Organism: Mus musculus
Source: miEAA, TransmiR Transcription factors precursor

microRNAs (8):
- mmu-mir-7035
- mmu-mir-7037
- mmu-mir-8119
- mmu-mir-6959
- mmu-mir-6933
- mmu-mir-6236
- mmu-mir-3968
- mmu-mir-7656
